microRNA set: UUUUUGC
Species: Gallus gallus
Database: miEAA, miRBase Seed family mature

microRNAs (1):
gga-miR-129-5p
